Organism: Caenorhabditis elegans
Source: Gene Ontology annotations
Aspect: biological process
Evidence codes: IBA biological aspect of ancestor; IDA direct assay; IMP mutant phenotype; NAS non-traceable author statement

Genes annotated directly (8):
- hsp-90 (Heat shock protein 90): involved in, IMP PMID:29949773; IBA
- ify-1 (Securin-like protein): involved in, IDA (has input sep-1) PMID:27249343
- lin-15A (Protein lin-15A): involved in, IMP (has input lin-56) PMID:21196525
- lin-56 (Protein lin-56): involved in, IMP (has input lin-15A) PMID:21196525
- phb-1 (Mitochondrial prohibitin complex protein 1): involved in, NAS PMID:26092086
- phb-2 (Mitochondrial prohibitin complex protein 2): involved in, NAS PMID:26092086
- pqm-1 (Zinc finger transcription factor pqm-1): involved in, IMP PMID:29949773
- rab-6.2 (Ras-related protein rab-6.2): involved in, IMP (has input glr-1) PMID:22213799

Genes annotated directly: involved in, IBA (7):
- csn-1 (COP9 signalosome complex subunit 1)
- F13G3.10 (Nascent polypeptide-associated complex subunit alpha-like UBA domain-containing protein)
- exc-14 (RING-type domain-containing protein)
- cdc-37 (Hsp90 chaperone protein kinase-targeting subunit;putative Hsp90 co-chaperone cdc37)
- bag-1 (BAG family molecular chaperone regulator 1)
- unc-23 (BAG domain-containing protein)
- K07E8.6 (Cdc37 Hsp90 binding domain-containing protein)

Complexes and other annotated entities (1):
- Prohibitin complex: involved in, NAS PMID:26092086

GO term: protein stabilization
Any process involved in maintaining the structure and integrity of a protein and preventing it from degradation or aggregation.
Identifier: GO:0050821
Synonyms: positive regulation of protein stability; protein stabilisation
Parent terms: is a regulation of protein stability
